Organism: Bos taurus
Source: Gene Ontology annotations
Aspect: biological process
Evidence codes: IEA electronic annotation; ISS sequence or structural similarity

Genes annotated directly (5):
- ALOX5 (arachidonate 5-lipoxygenase): involved in, IEA
- DLK2 (delta like non-canonical Notch ligand 2): involved in, IEA
- GPS2 (G protein pathway suppressor 2): involved in, IEA
- NR1D1 (nuclear receptor subfamily 1 group D member 1): involved in, ISS
- PPARG (peroxisome proliferator activated receptor gamma): involved in, ISS

Further genes annotated to more specific terms (56):
A0AAA9SF07, AAMDC, ADIG, ADIPOQ, AKT1, APPBP2, ASXL2, BMP7, CBX4, CCDC85B, CCN4, CEBPB, CMKLR1, CREB1, CREBL2, E2F1, ENPP1, FLCN, FOXO1, FTO, GPER1, LEP, LRP3, LRP5, MEDAG,
METRNL, MIR448, NAPEPLD, NOCT, PIM1, PIN1, PTGR3, PTGS2, RARRES2, RREB1, SIRT1, SIRT2, SIX1, SLC7A10, SMAD3, SYAP1, TFE3, TGFB1, TMEM64, TRIB2, TRIB3, TRIO, VSTM2A, WDFY2, WNT5A,
XBP1, YAP1, ZC3H12A, ZFP36, ZFP36L2, ZFPM2

GO term: regulation of fat cell differentiation
Any process that modulates the frequency, rate or extent of adipocyte differentiation.
Identifier: GO:0045598
Synonyms: regulation of adipocyte cell differentiation; regulation of adipocyte differentiation
Parent terms: is a regulation of cell differentiation
Regulates: regulates fat cell differentiation
Child terms with annotated genes: negative regulation of fat cell differentiation (26); positive regulation of fat cell differentiation (29); regulation of brown fat cell differentiation (17)
